TP63 (tumor protein p63)
Homo sapiens, TransmiR v3, ChIP-seq

Level 1: binding at a predicted promoter (500):
hsa-let-7c, hsa-let-7g, hsa-mir-10392, hsa-mir-10393, hsa-mir-10394, hsa-mir-10395, hsa-mir-10396a, hsa-mir-10396b, hsa-mir-10397, hsa-mir-10399, hsa-mir-10400, hsa-mir-10401, hsa-mir-10523, hsa-mir-10525, hsa-mir-10526, hsa-mir-10527, hsa-mir-10a, hsa-mir-10b, hsa-mir-11399, hsa-mir-11401, hsa-mir-1179, hsa-mir-1184-1, hsa-mir-1193, hsa-mir-1197, hsa-mir-1205,
hsa-mir-1206, hsa-mir-1207, hsa-mir-1208, hsa-mir-12114, hsa-mir-12118, hsa-mir-12119, hsa-mir-12120, hsa-mir-12121, hsa-mir-12122, hsa-mir-12125, hsa-mir-12126, hsa-mir-12128, hsa-mir-12130, hsa-mir-12132, hsa-mir-12133, hsa-mir-12136, hsa-mir-1227, hsa-mir-1229, hsa-mir-1234, hsa-mir-1243, hsa-mir-1244-1, hsa-mir-1245a, hsa-mir-1252, hsa-mir-1255a, hsa-mir-125b-1,
hsa-mir-125b-2, hsa-mir-1271, hsa-mir-1285-2, hsa-mir-129-2, hsa-mir-1294, hsa-mir-1296, hsa-mir-1301, hsa-mir-1302-10, hsa-mir-1302-2, hsa-mir-1302-3, hsa-mir-1302-6, hsa-mir-1302-8, hsa-mir-1302-9, hsa-mir-1306, hsa-mir-132, hsa-mir-1324, hsa-mir-139, hsa-mir-144, hsa-mir-146b, hsa-mir-149, hsa-mir-153-1, hsa-mir-1538, hsa-mir-1587, hsa-mir-15a, hsa-mir-16-1,
hsa-mir-181a-2, hsa-mir-181b-2, hsa-mir-181c, hsa-mir-181d, hsa-mir-1825, hsa-mir-1843, hsa-mir-185, hsa-mir-190a, hsa-mir-190b, hsa-mir-197, hsa-mir-1976, hsa-mir-199a-2, hsa-mir-203b, hsa-mir-2052, hsa-mir-211, hsa-mir-212, hsa-mir-214, hsa-mir-218-2, hsa-mir-219a-1, hsa-mir-22, hsa-mir-221, hsa-mir-222, hsa-mir-224, hsa-mir-2355, hsa-mir-23a,
hsa-mir-23b, hsa-mir-24-1, hsa-mir-24-2, hsa-mir-2467, hsa-mir-26a-1, hsa-mir-26b, hsa-mir-27a, hsa-mir-27b, hsa-mir-2861, hsa-mir-299, hsa-mir-29b-2, hsa-mir-29c, hsa-mir-30b, hsa-mir-30d, hsa-mir-3124, hsa-mir-3127, hsa-mir-3132, hsa-mir-3133, hsa-mir-3135a, hsa-mir-3138, hsa-mir-3139, hsa-mir-3143, hsa-mir-3152, hsa-mir-3153, hsa-mir-3159,
hsa-mir-3162, hsa-mir-3165, hsa-mir-3166, hsa-mir-3171, hsa-mir-3174, hsa-mir-3180-1, hsa-mir-3180-2, hsa-mir-3180-3, hsa-mir-3181, hsa-mir-3183, hsa-mir-3185, hsa-mir-3188, hsa-mir-3194, hsa-mir-3196, hsa-mir-3199-1, hsa-mir-3202-1, hsa-mir-320e, hsa-mir-323a, hsa-mir-324, hsa-mir-326, hsa-mir-329-1, hsa-mir-329-2, hsa-mir-330, hsa-mir-335, hsa-mir-339,
hsa-mir-33a, hsa-mir-33b, hsa-mir-34b, hsa-mir-34c, hsa-mir-3606, hsa-mir-3609, hsa-mir-3610, hsa-mir-3613, hsa-mir-3615, hsa-mir-3618, hsa-mir-3619, hsa-mir-3648-1, hsa-mir-3648-2, hsa-mir-3649, hsa-mir-3650, hsa-mir-3658, hsa-mir-3661, hsa-mir-3664, hsa-mir-3666, hsa-mir-3678, hsa-mir-3679, hsa-mir-3680-1, hsa-mir-3680-2, hsa-mir-374a, hsa-mir-374b,
hsa-mir-378a, hsa-mir-378e, hsa-mir-379, hsa-mir-380, hsa-mir-3909, hsa-mir-3913-1, hsa-mir-3913-2, hsa-mir-3915, hsa-mir-3917, hsa-mir-3919, hsa-mir-3922, hsa-mir-3926-2, hsa-mir-3927, hsa-mir-3928, hsa-mir-3934, hsa-mir-3939, hsa-mir-3940, hsa-mir-3944, hsa-mir-3960, hsa-mir-411, hsa-mir-421, hsa-mir-424, hsa-mir-4256, hsa-mir-4276, hsa-mir-4282,
hsa-mir-4284, hsa-mir-4290, hsa-mir-4293, hsa-mir-4296, hsa-mir-4306, hsa-mir-4312, hsa-mir-4317, hsa-mir-4322, hsa-mir-4326, hsa-mir-4420, hsa-mir-4436b-1, hsa-mir-4440, hsa-mir-4441, hsa-mir-4443, hsa-mir-4462, hsa-mir-4465, hsa-mir-4472-1, hsa-mir-4472-2, hsa-mir-4478, hsa-mir-4479, hsa-mir-4486, hsa-mir-4487, hsa-mir-4488, hsa-mir-4490, hsa-mir-4492,
hsa-mir-4499, hsa-mir-4505, hsa-mir-4508, hsa-mir-450a-1, hsa-mir-450a-2, hsa-mir-450b, hsa-mir-4511, hsa-mir-4514, hsa-mir-4516, hsa-mir-4517, hsa-mir-4518, hsa-mir-4519, hsa-mir-451a, hsa-mir-452, hsa-mir-4520-1, hsa-mir-4520-2, hsa-mir-4525, hsa-mir-4529, hsa-mir-4633, hsa-mir-4634, hsa-mir-4635, hsa-mir-4638, hsa-mir-4643, hsa-mir-4645, hsa-mir-4648,
hsa-mir-4649, hsa-mir-4650-1, hsa-mir-4660, hsa-mir-4662a, hsa-mir-4668, hsa-mir-4669, hsa-mir-4672, hsa-mir-4674, hsa-mir-4676, hsa-mir-4686, hsa-mir-4688, hsa-mir-4692, hsa-mir-4697, hsa-mir-4698, hsa-mir-4703, hsa-mir-4708, hsa-mir-4710, hsa-mir-4712, hsa-mir-4713, hsa-mir-4716, hsa-mir-4718, hsa-mir-4724, hsa-mir-4726, hsa-mir-4729, hsa-mir-4732,
hsa-mir-4734, hsa-mir-4737, hsa-mir-4746, hsa-mir-4748, hsa-mir-4753, hsa-mir-4754, hsa-mir-4757, hsa-mir-4758, hsa-mir-4761, hsa-mir-4767, hsa-mir-4774, hsa-mir-4775, hsa-mir-4776-2, hsa-mir-4780, hsa-mir-4784, hsa-mir-4788, hsa-mir-4796, hsa-mir-489, hsa-mir-491, hsa-mir-494, hsa-mir-495, hsa-mir-5002, hsa-mir-5004, hsa-mir-5006, hsa-mir-5008,
hsa-mir-503, hsa-mir-508, hsa-mir-5087, hsa-mir-5093, hsa-mir-5186, hsa-mir-5188, hsa-mir-5192, hsa-mir-542, hsa-mir-543, hsa-mir-545, hsa-mir-548aa-2, hsa-mir-548ai, hsa-mir-548an, hsa-mir-548aq, hsa-mir-548c, hsa-mir-548e, hsa-mir-548f-3, hsa-mir-548f-5, hsa-mir-548g, hsa-mir-548h-2, hsa-mir-548j, hsa-mir-548k, hsa-mir-548n, hsa-mir-548q, hsa-mir-548s,
hsa-mir-548v, hsa-mir-548z, hsa-mir-550a-3, hsa-mir-551a, hsa-mir-558, hsa-mir-5584, hsa-mir-563, hsa-mir-568, hsa-mir-5689, hsa-mir-5690, hsa-mir-5692c-2, hsa-mir-5693, hsa-mir-5694, hsa-mir-5696, hsa-mir-570, hsa-mir-5700, hsa-mir-5701-1, hsa-mir-5702, hsa-mir-5705, hsa-mir-573, hsa-mir-574, hsa-mir-576, hsa-mir-583, hsa-mir-585, hsa-mir-587,
hsa-mir-590, hsa-mir-592, hsa-mir-603, hsa-mir-606, hsa-mir-607, hsa-mir-6073, hsa-mir-6077, hsa-mir-6080, hsa-mir-6081, hsa-mir-6083, hsa-mir-6089-1, hsa-mir-6090, hsa-mir-6129, hsa-mir-613, hsa-mir-6134, hsa-mir-615, hsa-mir-619, hsa-mir-638, hsa-mir-639, hsa-mir-640, hsa-mir-642a, hsa-mir-6504, hsa-mir-6505, hsa-mir-6509, hsa-mir-651,
hsa-mir-6510, hsa-mir-6511a-1, hsa-mir-6511a-2, hsa-mir-6511a-3, hsa-mir-6511b-2, hsa-mir-6513, hsa-mir-6514, hsa-mir-6529, hsa-mir-653, hsa-mir-658, hsa-mir-661, hsa-mir-663a, hsa-mir-670, hsa-mir-6721, hsa-mir-6724-1, hsa-mir-6724-2, hsa-mir-6724-3, hsa-mir-6724-4, hsa-mir-6726, hsa-mir-6729, hsa-mir-6730, hsa-mir-6732, hsa-mir-6736, hsa-mir-6740, hsa-mir-6742,
hsa-mir-6745, hsa-mir-6746, hsa-mir-6753, hsa-mir-6756, hsa-mir-6757, hsa-mir-6762, hsa-mir-6764, hsa-mir-6770-1, hsa-mir-6770-2, hsa-mir-6770-3, hsa-mir-6772, hsa-mir-6775, hsa-mir-6777, hsa-mir-6778, hsa-mir-6779, hsa-mir-6786, hsa-mir-6789, hsa-mir-6793, hsa-mir-6798, hsa-mir-6799, hsa-mir-6811, hsa-mir-6815, hsa-mir-6819, hsa-mir-6821, hsa-mir-6823,
hsa-mir-6825, hsa-mir-6829, hsa-mir-6833, hsa-mir-6836, hsa-mir-6841, hsa-mir-6842, hsa-mir-6845, hsa-mir-6849, hsa-mir-6852, hsa-mir-6858, hsa-mir-6859-2, hsa-mir-6863, hsa-mir-6870, hsa-mir-6871, hsa-mir-6876, hsa-mir-6880, hsa-mir-6883, hsa-mir-6886, hsa-mir-6888, hsa-mir-6892, hsa-mir-6893, hsa-mir-7-2, hsa-mir-7110, hsa-mir-7112, hsa-mir-7151,
hsa-mir-7153, hsa-mir-7155, hsa-mir-7159, hsa-mir-7160, hsa-mir-7161, hsa-mir-718, hsa-mir-758, hsa-mir-765, hsa-mir-7705, hsa-mir-7844, hsa-mir-7845, hsa-mir-7848, hsa-mir-7850, hsa-mir-7854, hsa-mir-7855, hsa-mir-7973-2, hsa-mir-7976, hsa-mir-7978, hsa-mir-8055, hsa-mir-8057, hsa-mir-8065, hsa-mir-8066, hsa-mir-8067, hsa-mir-8070, hsa-mir-8072,
hsa-mir-8076, hsa-mir-8078, hsa-mir-8082, hsa-mir-8085, hsa-mir-8086, hsa-mir-8087, hsa-mir-9-1, hsa-mir-9-2, hsa-mir-9-3, hsa-mir-937, hsa-mir-939, hsa-mir-941-1, hsa-mir-941-2, hsa-mir-941-3, hsa-mir-941-4, hsa-mir-941-5, hsa-mir-9851, hsa-mir-9898, hsa-mir-9899, hsa-mir-9900, hsa-mir-9902-1, hsa-mir-9902-2, hsa-mir-9903, hsa-mir-9986, hsa-mir-99a

Level 2: binding at a promoter supported by high-throughput data (491):
hsa-let-7a-1, hsa-let-7a-2, hsa-let-7a-3, hsa-let-7b, hsa-let-7d, hsa-let-7f-1, hsa-let-7f-2, hsa-let-7i, hsa-mir-100, hsa-mir-101-1, hsa-mir-101-2, hsa-mir-103a-1, hsa-mir-103a-2, hsa-mir-106b, hsa-mir-107, hsa-mir-1178, hsa-mir-1180, hsa-mir-1181, hsa-mir-1183, hsa-mir-1204, hsa-mir-1226, hsa-mir-1228, hsa-mir-1236, hsa-mir-1237, hsa-mir-1244-3,
hsa-mir-1248, hsa-mir-1254-1, hsa-mir-1255b-2, hsa-mir-1266, hsa-mir-1268b, hsa-mir-1273c, hsa-mir-1273d, hsa-mir-1277, hsa-mir-1278, hsa-mir-128-1, hsa-mir-1281, hsa-mir-1282, hsa-mir-1284, hsa-mir-1285-1, hsa-mir-1287, hsa-mir-1288, hsa-mir-1289-1, hsa-mir-1290, hsa-mir-1291, hsa-mir-1292, hsa-mir-1293, hsa-mir-1302-11, hsa-mir-1302-4, hsa-mir-1302-5, hsa-mir-1303,
hsa-mir-1304, hsa-mir-1307, hsa-mir-130a, hsa-mir-130b, hsa-mir-1322, hsa-mir-1343, hsa-mir-135b, hsa-mir-140, hsa-mir-141, hsa-mir-148b, hsa-mir-151a, hsa-mir-1537, hsa-mir-15b, hsa-mir-16-2, hsa-mir-182, hsa-mir-183, hsa-mir-186, hsa-mir-1908, hsa-mir-1909, hsa-mir-191, hsa-mir-1910, hsa-mir-1914, hsa-mir-200a, hsa-mir-200b, hsa-mir-200c,
hsa-mir-203a, hsa-mir-21, hsa-mir-2110, hsa-mir-2116, hsa-mir-2117, hsa-mir-2276, hsa-mir-2277, hsa-mir-2278, hsa-mir-25, hsa-mir-26a-2, hsa-mir-28, hsa-mir-2909, hsa-mir-29a, hsa-mir-29b-1, hsa-mir-301a, hsa-mir-301b, hsa-mir-3064, hsa-mir-30c-1, hsa-mir-30e, hsa-mir-3115, hsa-mir-3116-1, hsa-mir-3121, hsa-mir-3122, hsa-mir-3128, hsa-mir-3130-2,
hsa-mir-3134, hsa-mir-3136, hsa-mir-3140, hsa-mir-3146, hsa-mir-3150a, hsa-mir-3157, hsa-mir-3158-1, hsa-mir-3160-1, hsa-mir-3164, hsa-mir-3173, hsa-mir-3175, hsa-mir-3176, hsa-mir-3177, hsa-mir-3178, hsa-mir-3184, hsa-mir-3189, hsa-mir-3191, hsa-mir-3192, hsa-mir-3193, hsa-mir-3198-2, hsa-mir-3199-2, hsa-mir-3200, hsa-mir-320a, hsa-mir-320b-2, hsa-mir-340,
hsa-mir-34a, hsa-mir-3605, hsa-mir-3607, hsa-mir-361, hsa-mir-3611, hsa-mir-3614, hsa-mir-3620, hsa-mir-3651, hsa-mir-3652, hsa-mir-3653, hsa-mir-3654, hsa-mir-3655, hsa-mir-3656, hsa-mir-3657, hsa-mir-3662, hsa-mir-3671, hsa-mir-3677, hsa-mir-3684, hsa-mir-3688-2, hsa-mir-3690-1, hsa-mir-3691, hsa-mir-3692, hsa-mir-378d-2, hsa-mir-378g, hsa-mir-378j,
hsa-mir-3912, hsa-mir-3916, hsa-mir-3921, hsa-mir-3941, hsa-mir-3942, hsa-mir-3972, hsa-mir-423, hsa-mir-425, hsa-mir-4258, hsa-mir-4259, hsa-mir-4260, hsa-mir-4263, hsa-mir-4285, hsa-mir-429, hsa-mir-4292, hsa-mir-4295, hsa-mir-4307, hsa-mir-4308, hsa-mir-4315-1, hsa-mir-4315-2, hsa-mir-4329, hsa-mir-4422, hsa-mir-4423, hsa-mir-4427, hsa-mir-4434,
hsa-mir-4435-1, hsa-mir-4435-2, hsa-mir-4438, hsa-mir-4444-1, hsa-mir-4448, hsa-mir-4449, hsa-mir-4452, hsa-mir-4453, hsa-mir-4457, hsa-mir-4461, hsa-mir-4467, hsa-mir-4469, hsa-mir-4470, hsa-mir-4482, hsa-mir-4485, hsa-mir-4498, hsa-mir-4503, hsa-mir-4504, hsa-mir-4506, hsa-mir-4512, hsa-mir-4515, hsa-mir-4522, hsa-mir-4523, hsa-mir-4534, hsa-mir-454,
hsa-mir-4640, hsa-mir-4642, hsa-mir-4644, hsa-mir-4646, hsa-mir-4647, hsa-mir-4651, hsa-mir-4655, hsa-mir-4657, hsa-mir-4658, hsa-mir-4659a, hsa-mir-4663, hsa-mir-4664, hsa-mir-4665, hsa-mir-4666a, hsa-mir-4667, hsa-mir-4673, hsa-mir-4677, hsa-mir-4680, hsa-mir-4685, hsa-mir-4687, hsa-mir-4690, hsa-mir-4691, hsa-mir-4695, hsa-mir-4701, hsa-mir-4706,
hsa-mir-4707, hsa-mir-4709, hsa-mir-4720, hsa-mir-4721, hsa-mir-4723, hsa-mir-4727, hsa-mir-4728, hsa-mir-4730, hsa-mir-4733, hsa-mir-4738, hsa-mir-4741, hsa-mir-4742, hsa-mir-4743, hsa-mir-4744, hsa-mir-4749, hsa-mir-4750, hsa-mir-4751, hsa-mir-4755, hsa-mir-4756, hsa-mir-4762, hsa-mir-4763, hsa-mir-4765, hsa-mir-4766, hsa-mir-4768, hsa-mir-4769,
hsa-mir-4771-2, hsa-mir-4779, hsa-mir-4781, hsa-mir-4782, hsa-mir-4786, hsa-mir-4789, hsa-mir-4793, hsa-mir-4795, hsa-mir-4797, hsa-mir-4799, hsa-mir-4802, hsa-mir-4804, hsa-mir-484, hsa-mir-4999, hsa-mir-499a, hsa-mir-5000, hsa-mir-5001, hsa-mir-5003, hsa-mir-5009, hsa-mir-5010, hsa-mir-5047, hsa-mir-5088, hsa-mir-5089, hsa-mir-5090, hsa-mir-5091,
hsa-mir-5094, hsa-mir-5096, hsa-mir-5193, hsa-mir-5194, hsa-mir-544b, hsa-mir-548ac, hsa-mir-548al, hsa-mir-548am, hsa-mir-548ar, hsa-mir-548at, hsa-mir-548aw, hsa-mir-548d-1, hsa-mir-548l, hsa-mir-548o-2, hsa-mir-548t, hsa-mir-548u, hsa-mir-548y, hsa-mir-550a-1, hsa-mir-550a-2, hsa-mir-553, hsa-mir-554, hsa-mir-555, hsa-mir-5581, hsa-mir-5582, hsa-mir-5583-2,
hsa-mir-5585, hsa-mir-5587, hsa-mir-559, hsa-mir-562, hsa-mir-564, hsa-mir-567, hsa-mir-5687, hsa-mir-5692b, hsa-mir-5697, hsa-mir-5706, hsa-mir-571, hsa-mir-578, hsa-mir-579, hsa-mir-580, hsa-mir-582, hsa-mir-584, hsa-mir-586, hsa-mir-588, hsa-mir-589, hsa-mir-591, hsa-mir-593, hsa-mir-597, hsa-mir-604, hsa-mir-6070, hsa-mir-6075,
hsa-mir-6084, hsa-mir-609, hsa-mir-611, hsa-mir-612, hsa-mir-6124, hsa-mir-6125, hsa-mir-6132, hsa-mir-6133, hsa-mir-614, hsa-mir-616, hsa-mir-621, hsa-mir-623, hsa-mir-624, hsa-mir-625, hsa-mir-626, hsa-mir-627, hsa-mir-628, hsa-mir-630, hsa-mir-632, hsa-mir-635, hsa-mir-636, hsa-mir-641, hsa-mir-643, hsa-mir-644a, hsa-mir-647,
hsa-mir-648, hsa-mir-6501, hsa-mir-6506, hsa-mir-6508, hsa-mir-6515, hsa-mir-6516, hsa-mir-659, hsa-mir-664a, hsa-mir-664b, hsa-mir-671, hsa-mir-6719, hsa-mir-6727, hsa-mir-6728, hsa-mir-6733, hsa-mir-6734, hsa-mir-6735, hsa-mir-6737, hsa-mir-6738, hsa-mir-6739, hsa-mir-6741, hsa-mir-6743, hsa-mir-6747, hsa-mir-6748, hsa-mir-6749, hsa-mir-6750,
hsa-mir-6751, hsa-mir-6752, hsa-mir-6754, hsa-mir-6755, hsa-mir-6758, hsa-mir-6759, hsa-mir-6766, hsa-mir-6767, hsa-mir-6768, hsa-mir-6769a, hsa-mir-6769b, hsa-mir-6771, hsa-mir-6773, hsa-mir-6780a, hsa-mir-6780b, hsa-mir-6781, hsa-mir-6783, hsa-mir-6784, hsa-mir-6785, hsa-mir-6787, hsa-mir-6790, hsa-mir-6797, hsa-mir-6800, hsa-mir-6801, hsa-mir-6802,
hsa-mir-6803, hsa-mir-6804, hsa-mir-6805, hsa-mir-6806, hsa-mir-6807, hsa-mir-6810, hsa-mir-6812, hsa-mir-6814, hsa-mir-6816, hsa-mir-6817, hsa-mir-6818, hsa-mir-6820, hsa-mir-6822, hsa-mir-6826, hsa-mir-6827, hsa-mir-6831, hsa-mir-6832, hsa-mir-6834, hsa-mir-6835, hsa-mir-6837, hsa-mir-6838, hsa-mir-6839, hsa-mir-6840, hsa-mir-6844, hsa-mir-6847,
hsa-mir-6850, hsa-mir-6851, hsa-mir-6853, hsa-mir-6854, hsa-mir-6855, hsa-mir-6856, hsa-mir-6857, hsa-mir-6859-1, hsa-mir-6859-3, hsa-mir-6860, hsa-mir-6862-1, hsa-mir-6862-2, hsa-mir-6864, hsa-mir-6865, hsa-mir-6866, hsa-mir-6867, hsa-mir-6868, hsa-mir-6872, hsa-mir-6873, hsa-mir-6875, hsa-mir-6877, hsa-mir-6878, hsa-mir-6879, hsa-mir-6882, hsa-mir-6884,
hsa-mir-6885, hsa-mir-6887, hsa-mir-6889, hsa-mir-6890, hsa-mir-6891, hsa-mir-6894, hsa-mir-6895, hsa-mir-7-1, hsa-mir-7106, hsa-mir-7109, hsa-mir-711, hsa-mir-7111, hsa-mir-7113, hsa-mir-7114, hsa-mir-760, hsa-mir-761, hsa-mir-762, hsa-mir-769, hsa-mir-7703, hsa-mir-7706, hsa-mir-7851, hsa-mir-7856, hsa-mir-7974, hsa-mir-8063, hsa-mir-8075,
hsa-mir-8077, hsa-mir-877, hsa-mir-922, hsa-mir-924, hsa-mir-92b, hsa-mir-93, hsa-mir-933, hsa-mir-934, hsa-mir-936, hsa-mir-938, hsa-mir-940, hsa-mir-942, hsa-mir-943, hsa-mir-95, hsa-mir-96, hsa-mir-98
